# protein phosphatase regulator activity (GO:0019888)

Organism: Drosophila melanogaster
Source: FlyEnrichr library GO Molecular Function 2018
Set type: genes annotated to a Gene Ontology molecular function

Genes (20):
- CanB (Calcineurin B)
- CanB2 (Calcineurin B2)
- CG12620 (uncharacterized protein)
- CG32568 (uncharacterized protein)
- CG4733 (uncharacterized protein)
- CG6380 (uncharacterized protein)
- CycG (Cyclin G)
- endos (endosulfine)
- I-2 (Inhibitor-2)
- I-t (inhibitor-t)
- MYPT-75D (Myosin phosphatase targeting subunit 75D)
- NiPp1 (Nuclear inhibitor of Protein phosphatase 1)
- Pp2A-29B (Protein phosphatase 2A at 29B)
- PPP1R15 (Protein phosphatase 1 regulatory subunit 15)
- PPP4R2r (Protein phosphatase 4 regulatory subunit 2-related protein)
- sra (sarah)
- Tap42 (Two A-associated protein of 42kDa)
- tws (twins)
- wdb (widerborst)
- wrd (well-rounded)
